Transcription factor: TERF2 (telomeric repeat binding factor 2)
Species: Homo sapiens
Database: ChEA3 tissue library, prostate
Content: genes co-expressed with the factor in samples of this tissue

Co-expressed genes (300):
AOC4P, AC002310.11, MYOZ1, PPP1R3F, CCDC198, FLT3LG, ODAD4, SLN, ZNF461, TOR1AIP1, KANK3, SNX31, BTBD16, HCST, PKNOX1, SEL1L2, ZNF764, PSD, CTD-2026G22.1, TSKS, RIT2, TBX4, LGALS12, GLT1D1, RP11-578F21.6,
AC002985.3, DPEP2, SLC39A12, CES5A, COG8, ARHGAP44, NT5C3AP1, SLC5A7, CIDEA, PPP1R14A, BIRC7, RHOXF1, DEFB124, CES1P1, HAND1, CHURC1-FNTB, DDX24, RP11-762I7.5, CCDC178, XPNPEP2, TNNT2, MYO18B, SPINK4, LENG1, CEACAM21,
PIWIL4, SMYD4, CTD-2587H24.4, CASR, TSNAXIP1, ANGPTL5, SNCG, CASC3, CTD-2528L19.4, RP11-244E17.1, ART5, TULP2, RP5-874C20.8, HAS1, INMT-MINDY4, U2AF1L4, IL13, COX7A1, FABP4, KRT83, MROH2A, WDR49, MAP4K1, TNNT3, ZNF576,
PTGS1, WDR25, SLC13A2, GSTM1, PKHD1L1, IFFO1, RAB3IL1, EGFL6, RP3-369A17.6, FXYD6-FXYD2, IL34, ZIM2, TBX20, SLC6A12, BCO1, SYS1-DBNDD2, GID4, RNF111, KAT5, PLAAT5, PRKN, CPNE6, ANXA13, LRRC23, SYN1,
PPP1R36, EBF3, VIP, AURKC, WASHC3, P2RX6, AGMO, CH17-224D4.2, ATP13A4, PDK2, SEZ6L, ZNF597, RP11-286N22.8, ZMYND15, LRRC27, EPS8L3, SGSM1, GFRA3, MAMSTR, THOC5, IGLV8-61, SLC4A1AP, RASGEF1C, ZNF222, RAD51C,
SKAP1, SIN3A, GAL3ST1, TNNI2, CRB2, STOML1, SHD, RSPO2, DRC10, REM1, PABIR3, DYM, ZFYVE21, CTCF, ZNF213, RBFOX3, SLC2A4, ELP4, NCR1, RPL28, KCNN1, ZNF641, SLC2A8, NUBP1, GNA14,
RSL1D1, C9orf85, ZNF583, PDP2, LBHD1, ZFP82, DDX19A, DYNC1I1, ABI3, GFOD2, NPAS1, RASL10B, ZNF554, PDE4C, COPS2, SLC8A3, RP11-687F6.4, LHPP, RIBC1, ZNF101, PDRG1, NR1H4, ZFPM1, AC008074.1, TMEM143,
CCDC69, PKD2L1, ZNF568, SNX15, HSPA12B, BATF, GEM, TUBD1, S100A6, TDRD3, NUDT6, TXNL4B, NKAP, ZNF771, PARD6A, FOXJ2, GSE1, CD81, ETFB, RNF112, RARRES2, AKAP6, ZNF202, AEN, TMEM138,
ZNF592, MKRN9P, DGKB, MAPDA, SPIRE2, CACNA1F, UPF2, AC003006.7, WDR31, NSMCE1, TH, WHAMM, PSME1, GATD3, AC084219.2, DNM1P46, PDCD7, CCNK, COLEC10, SUPT6H, NCAPH2, MARVELD3, TMEM255A, PKIG, ZNF169,
KNDC1, CSNK1A1P1, MTPAP, VPS53, ZNF846, AMPH, RUNDC1, SLC26A10P, CCDC9, PRSS27, TMEM132C, ZNF454, TBX6, CRTAM, GADD45G, STX4, WAC, ZNF430, RBM34, ZFPM2, VASP, XPNPEP3, NFIC, CHRDL2, LIN52,
ZNF829, CLU, SNAP29, ATN1, EVPLL, USHBP1, MANSC1, CFAP263, OCEL1, ZNF833P, SAFB, VPS35L, TOX4, CTB-159G17.3, P2RX4, MYO3B, ENKD1, RABEPK, TSLIG3C, SLC30A8, R3HDM1, TYRO3, NPTX1, DHODH, MTA3,
SPRYD4, RNFT2, HEPH, NCOA6, SYNPO2L, ZNF143, IZUMO2, ZNF567, VPS4A, LRRC34, PGPEP1, CD19, EIF1, NEK9, HUS1, SRCAP, HAUS8, SRPK3, TNFRSF13C, ZNF622, PPM1D, C12orf43, PTPN5, HS3ST6, IGSF6
